Genitopatellar syndrome
Homo sapiens, Orphanet rare diseases and associated genes

A rare congenital patellar anomaly syndrome characterized by patellar aplasia or hypoplasia associated with microcephaly, characteristic coarse facial features (microcephaly, bitemporal narrowing, large, broad nose with high nasal bridge, prominent cheeks and micro/retrognathia or prognathism), arthrogryposis of the hips and knees, urogenital abnormalities and intellectual deficiency.

Identifier: ORPHA:85201
Parent terms: is a KAT6B-related multiple congenital anomalies syndrome

Associated genes (1):
- KAT6B (lysine acetyltransferase 6B): disease-causing germline mutation(s), PMID:23236640 PMID:22265017 PMID:22265014
